GO term: RNA methyltransferase activity
Species: Arabidopsis thaliana
Database: Gene Ontology annotations
Description: Catalysis of the transfer of a methyl group from a donor to a nucleoside residue in an RNA molecule.
Identifier: GO:0008173
Parent terms: is a methyltransferase activity; is a catalytic activity, acting on RNA
Child terms with annotated genes: mRNA methyltransferase activity (6); tRNA methyltransferase activity (19); rRNA methyltransferase activity (32); RNA 2'-O-methyltransferase activity (6); RNA cap trimethylguanosine synthase activity (3); snRNA methyltransferase activity (2)
Aspect: molecular function
Evidence codes: IBA biological aspect of ancestor; IDA direct assay; IEA electronic annotation; IMP mutant phenotype

Genes annotated directly (6):
- HEN1 (double-stranded RNA binding protein-related / DsRBD protein-like protein): enables, IDA PMID:15705854; IMP PMID:16111943; IEA; IBA
- AT2G28450 (zinc finger (CCCH-type) family protein): enables, IMP PMID:37334828; IEA
- AT3G21300 (RNA methyltransferase family protein): enables, IMP PMID:37334828; IEA
- AT4G20920 (double-stranded RNA-binding domain (DsRBD)-containing protein): enables, IEA; IBA
- AT5G51130 (S-adenosyl-L-methionine-dependent methyltransferases superfamily protein): enables, IBA
- AT2G39670 (Radical SAM superfamily protein): enables, IEA; IBA

Genes annotated directly: enables, IEA (20):
AGL26, AT1G06560, AT1G54650, AT1G60230, AT2G19870, AT2G22400, AT2G26200, AT3G13180, AT3G19630, AT3G27180, AT4G15520, AT4G17590, AT4G17610, AT4G26600, AT4G38020, AT4G40000, AT5G15390, AT5G26180, AT5G66180, OLI2

Further genes annotated to more specific terms (50):
- AT1G16445 (S-adenosyl-L-methionine-dependent methyltransferases superfamily protein)
- AT5G25030 (ATP-binding protein (DUF2431))
- AT3G52210 (S-adenosyl-L-methionine-dependent methyltransferases superfamily protein)
- DNMT2 (DNA methyltransferase-2)
- FIB2 (fibrillarin 2)
- AT5G13830 (FtsJ-like methyltransferase family protein)
- AT1G30550 (S-adenosyl-L-methionine-dependent methyltransferase superfamily protein)
- AT5G56060 (ATP-binding protein, putative (DUF2431))
- TRM11
- AT1G19340 (Methyltransferase MT-A70 family protein)
- AT5G15810 (tRNA (guanine(26)-N(2))-dimethyltransferase)
- RID2 (S-adenosyl-L-methionine-dependent methyltransferases superfamily protein)
- AT5G17660 (tRNA (guanine-N-7) methyltransferase)
- AT4G01880 (methyltransferase)
- AT1G55803 (ferredoxin-fold anticodon-binding domain protein)
- AT3G56120 (S-adenosyl-L-methionine-dependent methyltransferases superfamily protein)
- AT3G57000 (nucleolar essential protein-like protein)
- AT4G25730 (FtsJ-like methyltransferase family protein)
- AT5G14600 (S-adenosyl-L-methionine-dependent methyltransferases superfamily protein)
- AT4G26485 (methyltransferase small domain protein)
- PFC1 (Ribosomal RNA adenine dimethylase family protein)
- FIB1 (fibrillarin 1)
- AT3G20650 (mRNA capping enzyme family protein)
- AT5G01230 (S-adenosyl-L-methionine-dependent methyltransferases superfamily protein)
- AT2G11045 (ATP-binding protein)
- FIO1 (methyltransferase)
- AT1G54310 (S-adenosyl-L-methionine-dependent methyltransferases superfamily protein)
- AT5G10910 (mraW methylase family protein)
- AT5G10620 (methyltransferase)
- AT1G36310 (S-adenosyl-L-methionine-dependent methyltransferases superfamily protein)
- AT5G24840 (tRNA (guanine-N-7) methyltransferase)
- AT1G45231 (S-adenosyl-L-methionine-dependent methyltransferases superfamily protein)
- AT1G30545 (S-adenosyl-L-methionine-dependent methyltransferase superfamily protein)
- TRM10
- AT3G56330 (N2,N2-dimethylguanosine tRNA methyltransferase)
- AT1G55800 (uncharacterized protein)
- AT5G40530 (S-adenosyl-L-methionine-dependent methyltransferases superfamily protein)
- DIM1A (Ribosomal RNA adenine dimethylase family protein)
- DIM1B (Ribosomal RNA adenine dimethylase family protein)
- AT3G02320 (N2,N2-dimethylguanosine tRNA methyltransferase)
- AT1G55790 (ferredoxin-fold anticodon-binding domain protein)
- AT4G04670 (Met-10+ like family protein / kelch repeat-containing protein)
- AT5G02645 (ncRNA)
- AT3G28460 (methyltransferase)
- AT5G50110 (S-adenosyl-L-methionine-dependent methyltransferases superfamily protein)
- EMB2016 (embryo defective 2016)
- AT5G52490 (Fibrillarin family protein)
- AT4G27340 (Met-10+ like family protein)
- AT5G56075 (methyltransferase small domain protein, putative (DUF2431))
- MTA (mRNAadenosine methylase)
